PMC6157899-pgen.1007642.s019.xlsx-E2F1 Q4 Leading Edge-Unnamed 18 E2F1
Homo sapiens, Enrichr library Rummagene transcription factors

Study: PMC6157899
Set type: gene sets mined from supplementary tables of open-access papers
Resource: https://rummagene.com/

Genes (103):
- ACTN4 (actinin alpha 4)
- ARPC1A (actin related protein 2/3 complex subunit 1A)
- ARRB2 (arrestin beta 2)
- BORA (BORA aurora kinase A activator)
- BTBD10 (BTB domain containing 10)
- CBX5 (chromobox 5)
- CDC45 (cell division cycle 45)
- CDC6 (cell division cycle 6)
- CHRM4 (cholinergic receptor muscarinic 4)
- CIT (citron rho-interacting serine/threonine kinase)
- CLSPN (claspin)
- CTDSP1 (CTD small phosphatase 1)
- CTPS2 (CTP synthase 2)
- DBR1 (debranching RNA lariats 1)
- DCLRE1A (DNA cross-link repair 1A)
- DDX42 (DEAD-box helicase 42)
- DNAI4 (dynein axonemal intermediate chain 4)
- DNAJC11 (DnaJ heat shock protein family (Hsp40) member C11)
- E2F7 (E2F transcription factor 7)
- E2F8 (E2F transcription factor 8)
- EIF5A (eukaryotic translation initiation factor 5A)
- EIF5AL1 (eukaryotic translation initiation factor 5A like 1)
- ERH (ERH mRNA splicing and mitosis factor)
- ETV4 (ETS variant transcription factor 4)
- EZH2 (enhancer of zeste 2 polycomb repressive complex 2 subunit)
- FAU (FAU ubiquitin like and ribosomal protein S30 fusion)
- FBXO5 (F-box protein 5)
- FCF1 (FCF1 rRNA-processing protein)
- FMO4 (flavin containing dimethylaniline monoxygenase 4)
- GPD1L (glycerol-3-phosphate dehydrogenase 1 like)
- HMGB1 (high mobility group box 1)
- HMGN2 (high mobility group nucleosomal binding domain 2)
- HNRNPA1 (heterogeneous nuclear ribonucleoprotein A1)
- HNRNPA1L2 (heterogeneous nuclear ribonucleoprotein A1 like 2)
- HNRNPA1L3 (heterogeneous nuclear ribonucleoprotein A1 like 3)
- HNRNPA2B1 (heterogeneous nuclear ribonucleoprotein A2/B1)
- HNRNPA3 (heterogeneous nuclear ribonucleoprotein A3)
- HNRNPD (heterogeneous nuclear ribonucleoprotein D)
- HOXA11 (homeobox A11)
- HOXA7 (homeobox A7)
- HOXA9 (homeobox A9)
- HSBP1 (heat shock factor binding protein 1)
- ID3 (inhibitor of DNA binding 3)
- INTS9 (integrator complex subunit 9)
- KIF4A (kinesin family member 4A)
- KIF4B (kinesin family member 4B)
- KPNB1 (karyopherin subunit beta 1)
- LYAR (Ly1 antibody reactive)
- MAP3K13 (mitogen-activated protein kinase kinase kinase 13)
- MCM4 (minichromosome maintenance complex component 4)
- MECOM (MDS1 and EVI1 complex locus)
- MELK (maternal embryonic leucine zipper kinase)
- NASP (nuclear autoantigenic sperm protein)
- NFYC (nuclear transcription factor Y subunit gamma)
- NOP10 (NOP10 ribonucleoprotein)
- OGDH (oxoglutarate dehydrogenase)
- OSBPL9 (oxysterol binding protein like 9)
- OTUD7B (OTU deubiquitinase 7B)
- PATZ1 (POZ/BTB and AT hook containing zinc finger 1)
- PCNA (proliferating cell nuclear antigen)
- PCYT2 (phosphate cytidylyltransferase 2, ethanolamine)
- PDZD11 (PDZ domain containing 11)
- PKMYT1 (protein kinase, membrane associated tyrosine/threonine 1)
- POLA2 (DNA polymerase alpha 2, accessory subunit)
- POLE2 (DNA polymerase epsilon 2, accessory subunit)
- PPP1CC (protein phosphatase 1 catalytic subunit gamma)
- PPP2R1A (protein phosphatase 2 scaffold subunit Aalpha)
- PRIM1 (DNA primase subunit 1)
- PRKCSH (PRKCSH beta subunit of glucosidase II)
- PRKDC (protein kinase, DNA-activated, catalytic subunit)
- PRMT1 (protein arginine methyltransferase 1)
- PRRT2 (proline rich transmembrane protein 2)
- RAB11B (RAB11B, member RAS oncogene family)
- RAD51 (RAD51 recombinase)
- RANBP1 (RAN binding protein 1)
- RFC1 (replication factor C subunit 1)
- RHCE (Rh blood group CcEe antigens)
- RHD (Rh blood group D antigen)
- RIBC1 (RIB43A domain with coiled-coils 1)
- RMI2 (RecQ mediated genome instability 2)
- RPA2 (replication protein A2)
- SASS6 (SAS-6 centriolar assembly protein)
- SEMA5A (semaphorin 5A)
- SIN3A (SIN3 transcription regulator family member A)
- SKP2 (S-phase kinase associated protein 2)
- SLBP (stem-loop histone mRNA binding protein)
- SLC30A3 (solute carrier family 30 member 3)
- SP2 (Sp2 transcription factor)
- SPRED2 (sprouty related EVH1 domain containing 2)
- SRSF1 (serine and arginine rich splicing factor 1)
- STAG2 (STAG2 cohesin complex component)
- STMN1 (stathmin 1)
- STXBP1 (syntaxin binding protein 1)
- SYNPO (synaptopodin)
- TPM1 (tropomyosin 1)
- TREX2 (three prime repair exonuclease 2)
- TRIB1 (tribbles pseudokinase 1)
- TUG1 (taurine up-regulated 1)
- UNG (uracil DNA glycosylase)
- UXT (ubiquitously expressed prefoldin like chaperone)
- VEGFB (vascular endothelial growth factor B)
- WEE1 (WEE1 G2 checkpoint kinase)
- ZNF362 (zinc finger protein 362)
